metal ion transport
Drosophila melanogaster, Gene Ontology annotations

The directed movement of metal ions, any metal ion with an electric charge, into, out of or within a cell, or between cells, by means of some agent such as a transporter or pore.

Identifier: GO:0030001
Parent terms: is a monoatomic cation transport
Child terms with annotated genes: transition metal ion transport (43); potassium ion transport (56); sodium ion transport (108); calcium ion transport (85); magnesium ion transport (5)
Aspect: biological process
Evidence codes: IBA biological aspect of ancestor; IDA direct assay; IEA electronic annotation; IGI genetic interaction; ISS sequence or structural similarity

Genes annotated directly (3):
- CG42496 (uncharacterized protein): involved in, ISS
- Mvl (Malvolio): involved in, IGI with SGD:S000001092, SGD:S000004024, SGD:S000005482 PMID:17932044; IEA
- Trpm (Transient receptor potential cation channel, subfamily M): involved in, IDA PMID:20889130; IBA; IEA

Genes annotated directly: involved in, IEA (13):
Catsup, CG42542, foi, Ndfip, PMCA, Zip102B, Zip42C.1, Zip42C.2, Zip48C, Zip71B, Zip88E, Zip89B, Zip99C

Further genes annotated to more specific terms (250):
spict, Atpalpha, Ih, ZnT35C, pain, Shaw, CG13077, Nhe2, Nha1, NaPi-III, Mics1, Shab, CG30379, SerT, rumpel, List, CG10804, CG7627, ppk, CG11703, Ork1, rpk, tipE, NAAT1, nAChRbeta2,
Calx, ppk22, Irk2, Ca-Ma2d, ine, MCU, CG33061, ppk9, nAChRalpha1, TrpA1, aralar1, nrv1, CG8060, CG31668, ZnT63C, GluRIID, Irk3, CG13794, ppk11, CG13078, Fer3HCH, l(2)k05819, Mco4, ppk31, CG4476,
CG7720, ppk27, ppk5, brv1, Ndae1, nAChRalpha5, Nach, ppk6, ppk16, Nckx30C, bdg, Nha2, CG33296, Stacl, brv2, nAChRalpha2, Tsf3, ppk20, BI-1, NtR, CG43066, ppk8, GluRIIC, Or98a, trp,
eag, GlyT, CG4704, nAChRalpha7, CG15279, Recs1, nan, GluRIIE, uex, Fer2LCH, Nhe1, Fer1HCH, CG13223, kumpel, CG1698, CG33124, unc80, Sh, Task7, Gat, Ca-alpha1T, CG10470, ppk21, ppk23, NaCP60E,
ZnT33D, iav, Letm1, SLO2, CG4239, para, Or7a, JYalpha, ppk15, sand, nAChRbeta1, ppk13, CG42594, CG43321, ppk10, ZnT41F, dmGlut, SPoCk, CG12773, KaiR1D, MME1, CG5250, CG2187, KCNQ, kcc,
ppk14, na, sl, Smvt, ABCB7, Or94b, CG5687, Ca-beta, blot, Tsf1, Stim, bumpel, ppk7, CG1824, slo, mfrn, Itpr, CG33673, nAChRbeta3, ppk18, CG10413, CG34430, sei, ppk29, CG43155,
CG12376, ZnT49B, Ctr1C, Ir76b, ppk25, CG13793, stj, Pkd2, ppk30, SLC5A11, CG1090, Hk, trpl, Shal, Ostgamma, ppk12, Shawl, CG5989, Psn, norpA, Plc21C, HisT, Orai, Mrp5, Elk,
CG12061, Prestin, Task6, Ncc69, CG14743, ppk26, Ctr1A, CG32669, ZnT77C, CG31904, CG42685, CG42340, Ca-alpha1D, pyx, Irk1, CG10444, cac, SERCA, CG12106, Nmda1, nAChRalpha3, MICU3, nAChRalpha4, ppk17, Or10a,
brv3, Trpgamma, CG1688, CG34396, dpr3, CG16868, CG13795, ppk28, Tsf2, ZnT86D, nrv2, dve, CG17167, nrv3, SK, Ntl, MICU1, Lfg, nAChRalpha6, Nhe3, CG10864, wtrw, RyR, galene, CG2076,
CG30048, stol, CG8850, CG13796, DAT, ppk24, EMRE, CG5157, NKCC, CG31262, Ctr1B, GluRIIB, CG33310, ppk3, fwe, ATP7, VGlut, salt, zyd, ppk19, Hmt-1, nompC, CG5348, GluRIIA, CG14744
